# GOBP_NEGATIVE_REGULATION_OF_ACUTE_INFLAMMATORY_RESPONSE_TO_ANTIGENIC_STIMULUS

Organism: Mus musculus
Source: MSigDB 2026.2.Mm, GO biological process

negative regulation of acute inflammatory response to antigenic stimulus

Members (8):
- Npy (neuropeptide Y)
- Il20rb (interleukin 20 receptor beta)
- Adcyap1 (adenylate cyclase activating polypeptide 1)
- Fcgr2b (Fc receptor, IgG, low affinity IIb)
- Selenos (selenoprotein S)
- Npy5r (neuropeptide Y receptor Y5)
- Spn (sialophorin)
- Npy1r (neuropeptide Y receptor Y1)

Exact source: GO:0002865
